MBD2 (methyl-CpG binding domain protein 2)
Homo sapiens, ChEA3 tissue library, circulatory

Content: genes co-expressed with the factor in samples of this tissue

Co-expressed genes (300):
EXOSC9, THOC1, TCERG1, RP11-466H18.1, ZC3H15, USP1, DEK, TYW3, LARP7, BRD7, HAT1, MCUR1, DNAJC7, HNRNPDL, ETAA1, RAD21, GNL3, CEP63, GMPS, ITGB3BP, NUP54, FRG1, PSMC6, SMC3, MITD1,
PSMA3, CWC22, SPDL1, PSMA4, DNAJC2, FUBP1, PRPF3, SMC2, NUP107, TAF4B, KRR1, MRPL35, THAP12, U2SURP, CCDC112, RP11-159D12.5, NAE1, HAUS6, EBAG9, MTIF2, UCHL5, CWC27, QRSL1, NBN, BRCC3,
EIF2S2, MPHOSPH10, MRE11, NSA2, UBA2, RBL1, TOP2B, NEDD1, ANAPC10, RBM12, MRPS35, GPATCH11, CEP152, IFT56, ZGRF1, CEP78, TOPBP1, NOC3L, FBXO5, VRK2, NUP50, DNTTIP2, SLTM, PSMD6, PRPF39,
SMC6, CCDC82, SSBP1, NACA, WDR12, CBLL1, FAM76B, APIP, LARP1B, LLPH, SUV39H2, WDR89, RBBP8, TPR, PSME3IP1, VBP1, SKA2, IWS1, EXOSC3, ZNG1A, SLU7, SEPTIN14P2, RPL26, SNX4, CCDC138,
DNAJC21, CETN3, CACYBP, DHFR, CEP70, SRSF3, PRPF40A, ARHGAP11B, TSGA10, RPF2, SSB, CD2AP, CDC5L, HNRNPR, FIP1L1, SAP30, FAM204A, MASTL, SNX5, MCUB, LSM8, FSIP1, TBK1, NUDT21, SRFBP1,
SRSF10, EZH2, RBM27, PDCD5, MBD4, TFAM, TEX10, EMC2, CCNC, PARPBP, PTP4A2, HELLS, BRCA1, ARL13B, CEP57, MTREX, MTRF1, TXLNG, MCMBP, GTF2F2, CHCHD3, HNRNPU, LIG4, RSL24D1, KTN1,
CCDC18, USP16, FANCL, PSIP1, MIS18BP1, ZNF354B, RWDD1, MRPS22, STXBP3, BRIP1, EEF1AKMT2, BRIX1, PPHLN1, METTL5, CRNKL1, DBF4, WBP4, UPF2, AC108463.2, CWF19L2, ATP11C, EEF1B2P3, NIF3L1, DHX15, ZDHHC6,
GLMN, CHEK1, RPL13AP5, CFAP36, SMC4, PUM3, LACC1, MAGOHB, UQCRB, MPHOSPH9, PPP4R2, NUB1, SERF1AP1, MCM8, MRRF, RASA2, BTBD8, HSD11B1, THOC2, CNBP, BNIP2, SCLT1, GEN1, NASP, BRCA2,
FAM111A, LTV1, LEO1, RP11-611O2.3, ZFP91, RPGR, NAA50, NEMP1, DENR, HTATSF1, DDX10, IFT74, DDX55, C5orf34, RAD18, BZW1, MTBP, DIMT1, SGO1, CNTLN, PRPF18, PARP2, DCAF13, ZNF639, NUF2,
NDUFAF6, FIRRM, NAA15, DSCC1, CCDC34, TRMT11, AGTPBP1, FGF7, IPMK, ARHGAP11A, MATR3, TTC1, LYAR, CEP128, TPM3P9, WDR75, SHLD2, AC005255.3, CIP2A, CCDC59, OTUD6B, CCAR1, OR52A5, YWHAB, FER1L6,
DNM1L, GPBP1, RABGGTB, TTF2, MPHOSPH6, KBTBD2, TAF1D, PDCD2, MTERF1, CBX3, FAM111B, RMP64, TMPO, LIPN, TIPIN, ENY2, CENPK, RBM17, SRSF4, PRKAA1, BLM, TMSB4XP6, MTATP6P29, SLC36A4, MCM6,
CTB-55P19.1, ATL2, OLA1, STIM2, FAIM, PPP2CA, GGCT, PRELID3B, OFCC1, GSTCD, PSMG1, IQCB1, MTMR7, RAD51AP1, NDC1, YEATS4, RBM28, KNTC1, ECT2, ZBTB24, PLK4, CENPU, CCNH, LZIC, DNAJC19
